Organism: Rattus norvegicus
Source: Rat Genome Database, Mammalian Phenotype annotations

Genes whose perturbation gives this phenotype (1):
- Brca2 (BRCA2, DNA repair associated): PMID:12754522

Phenotype: ovary atrophy
acquired diminution of the size of the ovaries associated with wasting as from death and reabsorption of cells, diminished cellular proliferation, decreased cellular volume, pressure, ischemia, malnutrition, reduced function or malfunction, or hormonal changes
Identifier: MP:0004833
Synonyms: ovarian atrophy
Parent terms: is a small ovary
